# atrioventricular valve formation

Organism: Sus scrofa
Source: Gene Ontology annotations
Aspect: biological process
Evidence codes: IEA electronic annotation

The developmental process pertaining to the initial formation of the atrioventricular valve from unspecified parts. This process begins with the specific processes that contribute to the appearance of the discrete structure and ends when the structural rudiment is recognizable.

Genes annotated directly (2):
- SMAD4 (SMAD family member 4): involved in, IEA
- GATA4 (GATA binding protein 4): involved in, IEA

Further genes annotated to more specific terms (3):
DCHS1 NOTCH1 ZFPM1

Identifier: GO:0003190
Synonyms: AV valve formation
Parent terms: is a heart valve formation; part of atrioventricular valve morphogenesis
Child terms with annotated genes: mitral valve formation (3); tricuspid valve formation (1)
